Organism: Mus musculus
Source: MSigDB 2026.2.Mm, Mammalian Phenotype Ontology

Members (6):
Bmpr1b, Lef1, Igf2r, Hoxa11, Wnt7a, Lhcgr

Set: MP_ABSENT_ENDOMETRIAL_GLANDS
absence of the simple or branched tubular uterine glands
Exact source: MP:0009097
